Organism: Mus musculus
Source: miEAA, GO Annotations indirect mature

microRNAs (12):
mmu-miR-3113-5p, mmu-miR-3074-5p, mmu-miR-19b-3p, mmu-miR-301b-3p, mmu-miR-691, mmu-miR-1896, mmu-miR-698-3p, mmu-miR-34b-5p, mmu-miR-369-3p, mmu-miR-374c-5p, mmu-miR-30e-5p, mmu-miR-34b-3p

microRNA set: Sec61 translocon complex (GO:0005784)
